# GOMF_RNA_7_METHYLGUANOSINE_CAP_BINDING

Organism: Homo sapiens
Source: MSigDB 2026.2.Hs, GO molecular function

RNA 7-methylguanosine cap binding

Members (12):
- AGO2 (argonaute RISC catalytic component 2)
- DCPS (decapping enzyme, scavenger)
- EIF4E (eukaryotic translation initiation factor 4E)
- EIF4E1B (eukaryotic translation initiation factor 4E family member 1B)
- EIF4E2 (eukaryotic translation initiation factor 4E family member 2)
- EIF4E3 (eukaryotic translation initiation factor 4E family member 3)
- GEMIN5 (gem nuclear organelle associated protein 5)
- LARP1 (La ribonucleoprotein 1, translational regulator)
- NCBP1 (nuclear cap binding protein subunit 1)
- NCBP2 (nuclear cap binding protein subunit 2)
- NCBP2L (nuclear cap binding protein subunit 2 like)
- NCBP3 (nuclear cap binding subunit 3)

Exact source: GO:0000340
